GO term: phosphatidylglycerophosphatase activity
Species: Drosophila melanogaster
Database: Gene Ontology annotations
Description: Catalysis of the reaction: phosphatidylglycerophosphate + H2O = phosphatidylglycerol + phosphate.
Identifier: GO:0008962
Parent terms: is a phosphatase activity
Aspect: molecular function
Evidence codes: IBA biological aspect of ancestor; IDA direct assay; IEA electronic annotation

Genes annotated directly (1):
- PTPMT1 (Protein tyrosine phosphatase, mitochondrial 1): enables, IDA PMID:23293031; IEA; IBA
